# NCIH460 LUNG

Organism: Homo sapiens
Source: Enrichr library Cancer Cell Line Encyclopedia
Set type: genes highly expressed in a cancer cell line relative to other lines
Resource: https://portals.broadinstitute.org/ccle/home

Genes (77):
- ADGRG2 (adhesion G protein-coupled receptor G2)
- BEGAIN (brain enriched guanylate kinase associated)
- CADM2 (cell adhesion molecule 2)
- CCDC7 (coiled-coil domain containing 7)
- CD226 (CD226 molecule)
- CDH10 (cadherin 10)
- CDH19 (cadherin 19)
- CDH7 (cadherin 7)
- CHSY3 (chondroitin sulfate synthase 3)
- COA6 (cytochrome c oxidase assembly factor 6)
- COL4A6 (collagen type IV alpha 6 chain)
- CPS1 (carbamoyl-phosphate synthase 1)
- CPS1-IT1 (CPS1 intronic transcript 1)
- CREM (cAMP responsive element modulator)
- CTRL (chymotrypsin like)
- CYP4F11 (cytochrome P450 family 4 subfamily F member 11)
- DAW1 (dynein assembly factor with WD repeats 1)
- DDIT4L (DNA damage inducible transcript 4 like)
- DLG2 (discs large MAGUK scaffold protein 2)
- DNAI4 (dynein axonemal intermediate chain 4)
- DPP10 (dipeptidyl peptidase like 10)
- EGFLAM (EGF like, fibronectin type III and laminin G domains)
- EPHA5 (EPH receptor A5)
- EWSAT1 (Ewing sarcoma associated transcript 1)
- EXO1 (exonuclease 1)
- GALNT13 (polypeptide N-acetylgalactosaminyltransferase 13)
- GJA5 (gap junction protein alpha 5)
- GKN1 (gastrokine 1)
- GLP2R (glucagon like peptide 2 receptor)
- GPR22 (G protein-coupled receptor 22)
- GPR65 (G protein-coupled receptor 65)
- GREM2 (gremlin 2, DAN family BMP antagonist)
- HES7 (hes family bHLH transcription factor 7)
- HOPX (HOP homeobox)
- HPGDS (hematopoietic prostaglandin D synthase)
- INSL4 (insulin like 4)
- KCNE4 (potassium voltage-gated channel subfamily E regulatory subunit 4)
- KIAA0825 (KIAA0825)
- KIF26A (kinesin family member 26A)
- LCN1 (lipocalin 1)
- LINC00473 (long independently transcribed non-coding RNA 473)
- LOC100129662
- LOC100292680
- LOC100505644
- LOC100506974 (uncharacterized LOC100506974)
- LOC100507193
- LOC158696
- LOC389023
- LRRC63 (leucine rich repeat containing 63)
- MAGEB2 (MAGE family member B2)
- MFF (mitochondrial fission factor)
- NCKAP5 (NCK associated protein 5)
- NLGN4Y (neuroligin 4 Y-linked)
- NR0B1 (nuclear receptor subfamily 0 group B member 1)
- NRG4 (neuregulin 4)
- PAK3 (p21 (RAC1) activated kinase 3)
- PART1 (prostate androgen-regulated transcript 1)
- PDE1A (phosphodiesterase 1A)
- PDE4D (phosphodiesterase 4D)
- PDE7B (phosphodiesterase 7B)
- PF4V1 (platelet factor 4 variant 1)
- PLA2G7 (phospholipase A2 group VII)
- PRKN (parkin RBR E3 ubiquitin protein ligase)
- RAB3C (RAB3C, member RAS oncogene family)
- RSPO3 (R-spondin 3)
- SCARA5 (scavenger receptor class A member 5)
- SERPINB11 (serpin family B member 11)
- SERPIND1 (serpin family D member 1)
- SH2D2A (SH2 domain containing 2A)
- SLC19A3 (solute carrier family 19 member 3)
- SLF1 (SMC5/6 complex localization factor 1)
- SLITRK4 (SLIT and NTRK like family member 4)
- SPX (spexin hormone)
- TAFA5 (TAFA chemokine like family member 5)
- TBXT (T-box transcription factor T)
- TMEM144 (transmembrane protein 144)
- TRPC6 (transient receptor potential cation channel subfamily C member 6)
